GO term: (R)-2-hydroxyglutarate (NAD+) dehydrogenase activity
Species: Schizosaccharomyces pombe
Database: Gene Ontology annotations
Description: Catalysis of the reaction: (R)-2-hydroxyglutarate + NAD+ = 2-oxoglutarate + NADH + H+.
Identifier: GO:0120568
Parent terms: is a oxidoreductase activity, acting on the CH-OH group of donors, NAD or NADP as acceptor; is a (R)-2-hydroxyglutarate dehydrogenase activity
Aspect: molecular function
Evidence codes: IEA electronic annotation

Genes annotated directly (1):
- ser3 (D-3 phosphoglycerate dehydrogenase Ser3): enables, IEA
